Organism: Homo sapiens
Source: ChEA3 tissue library, adipose
Content: genes co-expressed with the factor in samples of this tissue

Co-expressed genes (300):
CPM, MERTK, TFEC, CD163, TNFRSF11A, CD84, TBC1D8, ADORA3, PPM1L, MS4A7, MSR1, NCKAP1L, RGS1, PDK4, C6, ABCB11, GPRIN3, FGF10, EDA, TXLNGY, GPR183, SYK, IFNLR1, FCHO2, ADA2,
LRP1B, FHL5, ANGPT4, PIK3R5, ADAMTS5, MS4A4A, C1orf162, SLC7A7, MARCHF1, KDM5D, TLDC2, TNFSF13, ST14, APLP2, TM6SF1, WDFY4, PIK3AP1, DMXL2, CMKLR1, NPL, LAPTM5, MRC1, PRKY, IL10, CCR1,
SHTN1, GALC, FCGBP, P2RX7, SDS, USP9Y, DCLK1, CD300LB, RP11-576C2.1, IQGAP2, KCNJ1, SLITRK4, NCEH1, RAI2, DCSTAMP, MAFB, FCGR3A, SASH1, TMSB4Y, CCDC88A, NLRC4, DOCK2, SIGLEC9, LIPA, SLC11A2,
CD68, RNASE6, IRAK3, SLC37A2, LCP1, CTSS, GSAP, SLA, PELI2, CD86, EPS8, VNN1, PLXDC2, TDRD6, APPL2, GPX3, WDFY2, GPNMB, TM4SF19-DYNLT2B, CBLB, ST18, SGK3, SESTD1, SLC6A6, ITGAX,
TEC, GPC4, FKBP5, DHRS9, DOCK3, FMN1, IL13RA1, HAVCR2, BTK, MAN1A1, TTYH2, CYP27A1, CELF2, C5AR1, ABCG2, ADGRE4P, DNASE2B, ADH1B, ITGB2, GOLGA7B, GSN, TENM1, IL10RA, RNF217, DLEU7,
AGO4, TACC1, C2, LONRF1, KCTD12, GUSB, TGFBR3, DSC2, TMEM150C, SLCO2B1, SLAMF8, EPB41L3, TDRD3, MS4A6E, TXNIP, MOB3B, CHIT1, KCNAB2, FPR3, TRIM14, C9orf72, PARVG, PTPRE, PRELP, CD180,
LILRB4, TLR8, CNR1, FLT3, EMILIN2, LRCH1, CYP4X1, PDSS1P1, WDR11, EDNRB, ABCC5, VSIG4, RAB39A, PLEK, FBP1, CD4, VAV3, DENND6A, GAS7, CYBB, DNAAF9, PLA2G7, IFI30, ACP5, C1QB,
SLC7A8, MACROH2A1, GHR, DAAM2, ADAM28, KDM7A, FUCA1, TNFSF8, ATP1A2, ZNF885P, HIPK3, ZFAND5, CPNE8, DENND4C, NCOA7, SLC7A2, HECA, HCLS1, FKBP15, GGA2, IGSF6, TREM2, LUC7L2, VWA5A, SLAMF7,
TLR1, SIDT2, PTAFR, PTBP2, KLHL6, CAB39L, ELOVL7, CSGALNACT2, ARL11, GM2A, RBM47, GALNT15, PLCXD3, TMEM86A, PLBD1, MED13L, MYSM1, ADGRE2, VIT, PPP4R1L, RP11-315D13.1, SLC26A5, KDM3A, SLAMF9, C2CD5,
TASL, PTPRO, LIFR, AHCTF1, ARRB2, DNAJC5B, ZBTB44, PIK3CG, FCGR2C, CCR5, WDR91, THEMIS2, GREB1L, AC098828.3, ARHGAP6, AFF1, DDX17, MCTP1, CD53, SYNJ1, HK3, CXorf38, TEP1, NR2C2, JAK2,
LY75, NFAM1, ITGAM, ETNK1, KCNJ5-AS1, MYO7A, ELF1, USP15, TM4SF19, MS4A14, CYP4B1, FBXL3, MTSS1, MFSD1, RCSD1, SPP1, MS4A6A, CHL1, WSB1, RAB42, TGOLN2, KMO, MREG, FNIP2, WWP1,
NOVA1, ST3GAL5, KIF13B, HMGCLL1, ASXL1, DOCK8, FGR, ZNF736, PPT1, PDE8B, GPR143YP, RNF144B, UBE2QL1, JADE1, ROCK2, CAST, ZMAT1, PIAS1, CDK19, RAB31, FRMD4B, MKNK1, BICRAL, CXCL16, DICER1

Transcription factor: TFCP2L1 (transcription factor CP2 like 1)
